Organism: Homo sapiens
Source: Enrichr library DisGeNET
Set type: genes associated with a disease
Resource: https://www.disgenet.org

Genes (11):
- MTOR (mechanistic target of rapamycin kinase)
- PIK3CA (phosphatidylinositol-4,5-bisphosphate 3-kinase catalytic subunit alpha)
- AKT1 (AKT serine/threonine kinase 1)
- NF2 (NF2, moesin-ezrin-radixin like (MERLIN) tumor suppressor)
- FGFR2 (fibroblast growth factor receptor 2)
- PTEN (phosphatase and tensin homolog)
- PIK3CG (phosphatidylinositol-4,5-bisphosphate 3-kinase catalytic subunit gamma)
- BMPR1A (bone morphogenetic protein receptor type 1A)
- PIK3CB (phosphatidylinositol-4,5-bisphosphate 3-kinase catalytic subunit beta)
- PIK3CD (phosphatidylinositol-4,5-bisphosphate 3-kinase catalytic subunit delta)
- TNF (tumor necrosis factor)

Gene set: PTEN Hamartoma Tumor Syndrome
